Organism: Homo sapiens
Source: Harmonizome dataset CTD Gene-Chemical Interactions
Set type: chemical
Association: gene-chemical associations by manual literature curation
Measurement: association by literature curation

Genes (31):
VEGFA, VDR, IL4, CD2AP, PYGM, IL5, AR, CDKN1B, SLC22A2, PLAT, IL13, CDKN2B, ABCB1, TGFB1, IL12B, A2M, CCL13, TNF, SERPINC1, HIF1A, ABCC3, RB1, POMC, CDKN2A, NPHS1,
TYMS, IFNG, CCL11, CDKN1A, GSTM1, IL12A

Gene list: Prednisone
A synthetic glucocorticoid drug that is particularly effective as an immunosuppressant, and affects virtually all of the immune system. Prednisone is a prodrug that is converted by the liver into prednisolone (a beta-hydroxy group instead of the oxo group at position 11), which is the active drug and also a steroid. (Chemical Entities of Biological Interest Ontology, CHEBI_8382)
Link: http://ctdbase.org/detail.go?type=chem&acc=D011241
